Compound: Cabozantinib S-malate
Species: Homo sapiens
Database: DSigDB
Evidence: approved drug, PubChem bioassay activity

Targets (2):
- KDR (kinase insert domain receptor)
- MET (MET proto-oncogene, receptor tyrosine kinase)
